Organism: Homo sapiens
Source: miEAA, HMDD precursor

microRNAs (5):
hsa-mir-130a, hsa-mir-146a, hsa-mir-155, hsa-mir-28, hsa-mir-96

microRNA set: Diabetic Peripheral Neuropathy
